Cell type: T cell, Stomach
Species: Homo sapiens
Database: CellMarker 2.0
Cell Ontology: CL:0000084
Papers: Tumor Immune Microenvironment and Chemosensitivity Signature for Predicting Response to Chemotherapy in Gastric Cancer. Cancer immunology research 2019 (PMID 31615816)
Tissue: Stomach
Condition: normal

Marker genes (1):
- CD3: experiment (PMID 31615816)
